protein transmembrane transport
Homo sapiens, miEAA, miRPathDB GO Biological process mature

microRNAs (3):
- hsa-miR-15a-5p
- hsa-miR-4318
- hsa-miR-668-3p
